Organism: Caenorhabditis elegans
Source: Gene Ontology annotations
Aspect: molecular function
Evidence codes: IBA biological aspect of ancestor; IDA direct assay; IEA electronic annotation

Genes annotated directly (8):
- cah-1 (Alpha-carbonic anhydrase domain-containing protein;Putative carbonic anhydrase-like protein 1): enables, IEA
- cah-2 (Putative carbonic anhydrase-like protein 2): enables, IEA
- cah-6 (Carbonic anhydrase): enables, IEA; IBA
- bca-1 (Beta carbonic anhydrase 1): enables, IEA
- bca-2 (Carbonic anhydrase): enables, IDA PMID:19816790; IEA
- cah-5 (Putative carbonic anhydrase 5): enables, IEA; IBA
- cah-4 (Alpha-carbonic anhydrase domain-containing protein): enables, IDA PMID:18640159; IDA PMID:19186056; IDA PMID:19201197; IEA; 1 more
- cah-3 (Putative carbonic anhydrase 3): enables, IEA; IBA

GO term: carbonate dehydratase activity
Catalysis of the reaction: hydrogencarbonate + H+ = CO2 + H2O.
Identifier: GO:0004089
Synonyms: carbonic anhydrase activity
Parent terms: is a hydro-lyase activity
